Organism: Caenorhabditis elegans
Source: WormCat

Genes (5):
- cnnm-4 (Metal transporter cnnm-4)
- smf-3 (NRAMP-like transporter smf-3)
- smf-1 (NRAMP-like transporter smf-1)
- toc-1 (similar to Transporter Of divalent Cations)
- smf-2 (NRAMP-like transporter smf-2)

Category: Transmembrane transport: metal ion
